Organism: Mus musculus
Source: Gene Ontology annotations
Aspect: biological process
Evidence codes: IDA direct assay

Genes annotated directly (1):
- Slc27a4 (solute carrier family 27 (fatty acid transporter), member 4): involved in, IDA PMID:23407971

GO term: negative regulation of all-trans-retinyl-ester hydrolase, 11-cis retinol forming activity
Any process that decreases the frequency or rate of all-trans-retinyl-ester hydrolase, 11-cis retinol forming activity.
Identifier: GO:0062003
Parent terms: is a negative regulation of hydrolase activity; is a negative regulation of small molecule metabolic process
